spermatogenic failure 38
Homo sapiens, GenCC gene-disease validity submissions

Identifier: MONDO:0032748

Genes (1):
- ARMC2 (armadillo repeat containing 2): definitive (autosomal recessive, ClinGen) PMID:23715323 PMID:30686508; strong (autosomal recessive, Labcorp Genetics (formerly Invitae)) PMID:30686508
